# Epithelial cell, Peribiliary gland, Ampullary Cancer

Organism: Mus musculus
Source: CellMarker 2.0
Tissue: Peribiliary gland
Condition: Ampullary Cancer

Marker genes (1):
- CK7: experiment (PMID 33465373)

Cell Ontology: CL:0000066
Papers: Axin2 + PeriBiliary cell Glands in the Periampullary Region Generate Biliary cell Epithelial Stem Cells That Give Rise to Ampullary Carcinoma. Gastroenterology 2021 (PMID 33465373)
